# maxillary sinusitis

Organism: Xenopus tropicalis
Source: Alliance of Genome Resources disease annotations
Evidence codes: IEA electronic annotation

A sinusitis which involves infection of maxillary sinuses that causes pain or pressure over the cheeks just below the eyes, tooth ache, and headache.

Associated genes (1):
- irak4 (interleukin 1 receptor associated kinase 4): implicated via orthology, IEA based on IRAK4 (Hsa)

Identifier: DOID:2051
Parent terms: is a sinusitis
